# single-strand break-containing DNA binding

Organism: Aspergillus nidulans FGSC A4
Source: Gene Ontology annotations
Aspect: molecular function
Evidence codes: IBA biological aspect of ancestor

Binding to damaged DNA containing single-strand breaks (SSBs).

Genes annotated directly (1):
- ANIA_02139 (DNA 5'-adenosine monophosphate hydrolase): enables, IBA

Identifier: GO:1990165
Synonyms: single-strand break-containing damaged DNA binding; SSB-containing DNA binding
Parent terms: is a damaged DNA binding
